Gene set: mRNA 3'-UTR AU-rich region binding
Species: Homo sapiens
Database: Harmonizome dataset GO Molecular Function Annotations 2023
Description: Interacting selectively and non-covalently with a region containing frequent adenine and uridine bases within the 3' untranslated region of a mRNA molecule. (Gene Ontology, GO_0035925)
Link: http://amigo.geneontology.org/amigo/term/GO:0035925
Set type: molecular function
Association: gene-molecular function associations from curated gene annotations
Measurement: association by literature curation

Genes (24):
- AGO2 (argonaute RISC catalytic component 2)
- CPEB1 (cytoplasmic polyadenylation element binding protein 1)
- CPEB2 (cytoplasmic polyadenylation element binding protein 2)
- CPEB3 (cytoplasmic polyadenylation element binding protein 3)
- CPSF1 (cleavage and polyadenylation specific factor 1)
- DHX36 (DEAH-box helicase 36)
- ELAVL1 (ELAV like RNA binding protein 1)
- ELAVL3 (ELAV like RNA binding protein 3)
- ELAVL4 (ELAV like RNA binding protein 4)
- EXOSC4 (exosome component 4)
- EXOSC8 (exosome component 8)
- EXOSC9 (exosome component 9)
- FXR1 (FMR1 autosomal homolog 1)
- HNRNPA0 (heterogeneous nuclear ribonucleoprotein A0)
- ILF3 (interleukin enhancer binding factor 3)
- KHSRP (KH-type splicing regulatory protein)
- MEX3D (mex-3 RNA binding family member D)
- NUDT21 (nudix hydrolase 21)
- RBM24 (RNA binding motif protein 24)
- RBMS3 (RNA binding motif single stranded interacting protein 3)
- ZC3H12A (zinc finger CCCH-type containing 12A)
- ZFP36 (ZFP36 zinc finger CCCH-type)
- ZFP36L1 (ZFP36 like 1 zinc finger CCCH-type)
- ZFP36L2 (ZFP36 like 2 zinc finger CCCH-type)
